# Galloway-Mowat syndrome 8

Organism: Drosophila melanogaster
Source: Alliance of Genome Resources disease annotations
Evidence codes: IEA electronic annotation

A Galloway-Mowat syndrome characterized by impaired psychomotor development, poor overall growth with microcephaly, and early-onset progressive nephrotic syndrome associated with focal segmental glomerulosclerosis on renal biopsy that has material basis in homozygous mutation in the NUP133 gene on chromosome 1q42.

Associated genes (1):
- Nup133 (Nucleoporin 133kD): implicated via orthology, IEA based on NUP133 (Hsa)

Identifier: DOID:0061291
Synonyms: GAMOS8
Parent terms: is a autosomal recessive disease; is a Galloway-Mowat syndrome
